oral submucous fibrosis
Xenopus laevis, Alliance of Genome Resources disease annotations

A mouth disease that is characterized by juxta-epithelial inflammatory reaction and progressive fibrosis of the submucosal tissues.

Identifier: DOID:5773
Synonyms: Oral cavity Submucous Fibrosis; oral submucosal fibrosis; oral submucosal fibrosis, including of tongue; Oral Submucous Fibroses
Parent terms: is a mouth disease
Evidence codes: IEA electronic annotation

Associated genes (7):
- cyp3a5.L (cytochrome P450 family 3 subfamily A member 5 L homeolog): marker via orthology, IEA based on CYP3A5 (Hsa)
- gstm1.S (glutathione S-transferase mu 1 S homeolog): implicated via orthology, IEA based on GSTM1 (Hsa)
- gstt1.L (glutathione S-transferase theta 1 L homeolog): implicated via orthology, IEA based on GSTT1 (Hsa)
- tgfb1.L (transforming growth factor beta 1 L homeolog): marker via orthology, IEA based on TGFB1 (Hsa)
- tgfb1.S (transforming growth factor beta 1 S homeolog): marker via orthology, IEA based on TGFB1 (Hsa)
- tp53.L (tumor protein p53 L homeolog): marker via orthology, IEA based on TP53 (Hsa)
- tp53.S (tumor protein p53 S homeolog): marker via orthology, IEA based on TP53 (Hsa)
